retinitis pigmentosa 1
Xenopus laevis, Alliance of Genome Resources disease annotations

A retinitis pigmentosa that has material basis in mutation in the RP1 gene on chromosome 8q12.

Identifier: DOID:0110390
Synonyms: RP1; RP1-RELATED CONDITION; RP1-RELATED DISORDERS; RP1-RELATED RECESSIVE RETINOPATHY; RP1-RELATED RETINAL DYSTROPHY
Parent terms: is a autosomal dominant disease; is a autosomal recessive disease; is a retinitis pigmentosa
Evidence codes: IEA electronic annotation

Associated genes (1):
- rp1.L (RP1, axonemal microtubule associated L homeolog): implicated via orthology, IEA based on RP1 (Hsa)
